temporal arteritis
Drosophila melanogaster, Alliance of Genome Resources disease annotations

A central nervous system vasculitis that is characterized by inflammation of the lining of arteries, often arteries in the head.

Identifier: DOID:13375
Synonyms: cranial arteritis; giant cell aortic arteritis; giant cell aortitis; Giant Cell Aortitis, Horton's; Giant Cell Arteritis; Horton's Disease
Parent terms: is a autoimmune disease of central nervous system; is a autoimmune disease of cardiovascular system; is a central nervous system vasculitis; is a primary immunodeficiency disease; is a Arteritis; is a vascular skin disease
Evidence codes: IEA electronic annotation

Associated genes (13):
- Idgf6 (Imaginal disc growth factor 6): marker via orthology, IEA based on CHI3L1 (Hsa)
- Tl (Toll): implicated via orthology, IEA based on TLR4 (Hsa)
- Cht10 (Chitinase 10): marker via orthology, IEA based on CHI3L1 (Hsa)
- Idgf1 (Imaginal disc growth factor 1): marker via orthology, IEA based on CHI3L1 (Hsa)
- Idgf5 (Imaginal disc growth factor 5): marker via orthology, IEA based on CHI3L1 (Hsa)
- Idgf4 (Imaginal disc growth factor 4): marker via orthology, IEA based on CHI3L1 (Hsa)
- Cht9 (Chitinase 9): marker via orthology, IEA based on CHI3L1 (Hsa)
- Delta (delta): marker via orthology, IEA based on DLL1 (Hsa)
- Cht7 (Chitinase 7): marker via orthology, IEA based on CHI3L1 (Hsa)
- Idgf3 (Imaginal disc growth factor 3): marker via orthology, IEA based on CHI3L1 (Hsa)
- Ser (Serrate): marker via orthology, IEA based on JAG1 (Hsa)
- Tehao (tehao): implicated via orthology, IEA based on TLR4 (Hsa)
- Idgf2 (Imaginal disc growth factor 2): marker via orthology, IEA based on CHI3L1 (Hsa)
